microRNA set: P05912 Dopamine receptor mediated signaling pathway
Species: Homo sapiens
Database: miEAA, miRWalk Pathways mature

microRNAs (21):
- hsa-let-7b-5p
- hsa-let-7d
- hsa-miR-1-3p
- hsa-miR-103a-3p
- hsa-miR-10a-5p
- hsa-miR-1229-3p
- hsa-miR-124-3p
- hsa-miR-1260b
- hsa-miR-155-5p
- hsa-miR-16-5p
- hsa-miR-17-5p
- hsa-miR-197-3p
- hsa-miR-22-3p
- hsa-miR-222-3p
- hsa-miR-26b-5p
- hsa-miR-331-3p
- hsa-miR-335-5p
- hsa-miR-34a-5p
- hsa-miR-375-3p
- hsa-miR-769-3p
- hsa-miR-98-5p
